Compound: domperidone
Species: Homo sapiens
Database: DrugCentral

Targets (27):
- ABCB1 (ATP binding cassette subfamily B member 1): transporter
- ADRA1A (adrenoceptor alpha 1A): pKi 6.65; gpcr
- ADRA1B (adrenoceptor alpha 1B): pKi 6.276; gpcr
- ADRA1D (adrenoceptor alpha 1D): pKi 6.936; gpcr
- ADRA2A (adrenoceptor alpha 2A): pKi 5.988; gpcr
- ADRA2B (adrenoceptor alpha 2B): pKi 6.013; gpcr
- ADRA2C (adrenoceptor alpha 2C): pKi 6.833; gpcr
- AOX1 (aldehyde oxidase 1): pIC50 5.523; enzyme
- CALM1 (calmodulin 1): cytosolic other
- CALM2 (calmodulin 2): cytosolic other
- CALM3 (calmodulin 3): cytosolic other
- CYP2D6 (cytochrome P450 family 2 subfamily D member 6 (gene/pseudogene)): pKi 5.097; enzyme
- DRD2 (dopamine receptor D2): antagonist; mechanism of action; pKi 8.4; gpcr
- DRD3 (dopamine receptor D3): pKi 8.46; gpcr
- HRH1 (histamine receptor H1): pKi 6.807; gpcr
- HTR2A (5-hydroxytryptamine receptor 2A): pKi 7.959; gpcr
- HTR2B (5-hydroxytryptamine receptor 2B): pKi 5.781; gpcr
- HTR2C (5-hydroxytryptamine receptor 2C): pKi 6.156; gpcr
- KCNH2 (potassium voltage-gated channel subfamily H member 2): pIC50 6.79; ion channel
- OPRK1 (opioid receptor kappa 1): pKi 5.553; gpcr
- OPRM1 (opioid receptor mu 1): pKi 5.766; gpcr
- RXRA (retinoid X receptor alpha): pKd 5.06; nuclear hormone receptor
- SLC22A2 (solute carrier family 22 member 2): pIC50 5.1; transporter
- SLC47A1 (solute carrier family 47 member 1): pIC50 5.64; transporter
- SLC47A2 (solute carrier family 47 member 2): pIC50 4.83; transporter
- SLC6A2 (solute carrier family 6 member 2): pKi 5.586; transporter
- SLC6A4 (solute carrier family 6 member 4): pKi 5.79; transporter
